GO term: negative regulation of transcription by RNA polymerase I
Species: Bos taurus
Database: Gene Ontology annotations
Description: Any process that stops, prevents, or reduces the frequency, rate or extent of transcription mediated by RNA polymerase I.
Identifier: GO:0016479
Synonyms: down regulation of transcription from RNA polymerase I promoter; down-regulation of transcription from RNA polymerase I promoter; downregulation of transcription from RNA polymerase I promoter; negative regulation of transcription from Pol I promoter; negative regulation of transcription from RNA polymerase I promoter
Parent terms: is a regulation of transcription by RNA polymerase I; is a negative regulation of DNA-templated transcription
Regulates: negatively regulates transcription by RNA polymerase I
Child terms with annotated genes: negative regulation of transcription of nucleolar large rRNA by RNA polymerase I (3)
Aspect: biological process
Evidence codes: IEA electronic annotation

Genes annotated directly (2):
- SMARCA5 (SWI/SNF related, matrix associated, actin dependent regulator of chromatin, subfamily a, member 5): involved in, IEA
- CREBBP (CREB binding protein): involved in, IEA

Further genes annotated to more specific terms (2):
- MACROH2A1 (macroH2A.1 histone)
- NOP53 (NOP53 ribosome biogenesis factor)
